Disease: congenital myasthenic syndrome 10
Species: Homo sapiens
Database: Alliance of Genome Resources disease annotations
Description: A congenital myasthenic syndrome characterized by autosomal recessive inheritance of a postsynaptic defect affecting endplate maintenance of the NMJ and development of limb-girdle weakness in the first decade of life that has material basis in homozygous or compound heterozygous mutation in the DOK7 gene on chromosome 4p16.
Identifier: DOID:0110668
Synonyms: CMS10; CMS Ib; congenital muscular dystrophy merosin-positive; congenital myasthenic syndrome type Ib; LGM
Parent terms: is a congenital muscular dystrophy; is a autosomal recessive disease; is a congenital myasthenic syndrome
Evidence codes: IAGP association of genotype and phenotype; IEA electronic annotation

Associated genes (1):
- DOK7 (docking protein 7): implicated, IAGP | implicated via orthology, IEA based on Dok7 (Mmu)
